Ascending Thin Limb Cell, kidney
Homo sapiens, Human Reference Atlas ASCT+B tables

Located in: Loop of Henle (Thin Limb)
Organ: kidney
References: PMID:31249312, PMCID:PMC6597610; https://doi.org/10.1038/s41467-019-10861-2; PMID:31689386; https://doi.org/10.1016/j.devcel.2019.10.005

Gene markers (7):
CDH1, CLCNKA, CLDN3, CRYAB, PROX1, SH3GL3, TACSTD2

Protein markers (1):
- CDH1 (cadherin 1)
